microRNA set: CNOT7
Species: Homo sapiens
Database: miEAA, miRTarBase mature

microRNAs (9):
- hsa-miR-106b-5p
- hsa-miR-16-5p
- hsa-miR-17-5p
- hsa-miR-19a-3p
- hsa-miR-19b-3p
- hsa-miR-20a-5p
- hsa-miR-20b-5p
- hsa-miR-519d-3p
- hsa-miR-93-5p
